# tryptophan-tRNA ligase activity

Organism: Canis lupus familiaris
Source: Gene Ontology annotations
Aspect: molecular function
Evidence codes: IEA electronic annotation

Catalysis of the reaction: ATP + L-tryptophan + tRNA(Trp) = AMP + diphosphate + L-tryptophanyl-tRNA(Trp).

Genes annotated directly (2):
- WARS2 (tryptophanyl tRNA synthetase 2, mitochondrial): enables, IEA
- WARS1 (tryptophanyl-tRNA synthetase 1): enables, IEA

Identifier: GO:0004830
Synonyms: tryptophanyl-tRNA synthetase activity
Parent terms: is a aminoacyl-tRNA ligase activity
